Organism: Mus musculus
Source: MSigDB 2026.2.Mm, Mammalian Phenotype Ontology

Members (1134):
Sun1, Erfe, Fbxl5, Tfr2, Dsel, Olig1, Cldn4, Syt7, Kcnn4, Nipsnap3b, Dipk1a, Sag, Gm2a, Dmp1, Ash2l, Foxp3, Avpr2, Macroh2a2, Fbxo42, Plekha1, Abcd3, Mcf2l, Gng12, Nfkb1, Mr1,
Trib1, Borcs6, Hmox1, Lpp, Alb, Klf12, Fads1, Cnih2, Lonp1, Elof1, Prnp, Gigyf2, Spatc1, Tgif2, Pak6, Nedd4l, Kin, Hspa4l, Mmp15, Cltrn, Hspb1, Med11, Pde6a, P3h3, Rhag,
Ifih1, Phospho1, Ergic2, Epg5, Bcs1l, Kif1b, Trex1, Trap1, Akap9, Rfc5, Hibadh, Prg4, Rasd1, Cd200, Ppp3ca, Slc40a1, Ireb2, Lurap1, Rad1, Trarg1, Prdx2, Acsf3, Fam20c, Ccdc78, Kptn,
Kcnj10, Cc2d1b, Zfp445, Eid2b, Cldn13, Rnf214, Lrrc3, Coq6, Mynn, Abcg5, Casr, Ermp1, Spink13, Nisch, Cyth4, Man2a1, Sec61a2, Otp, Atp2b1, Arhgap23, Slc30a3, Brpf3, Cisd2, Abhd8, Prdm8,
Aqp3, Orai1, Prdm5, Usp1, Tmem86b, Pja1, Zbtb32, Ube2m, Tmem68, Trmt2a, Prkcz, Mysm1, Hecw1, Sgsm1, Atp4a, Fnip2, 4933402N03Rik, Hlcs, Tbl1xr1, Adcy1, Cps1, Mmp13, Ndufa8, Slc39a14, Tbc1d12,
Nek11, Myo7a, Arhgap26, Nr0b1, Mybph, Zdhhc20, Klk5, Wdr37, Grn, Frmd4a, Dpp8, Mdk, Camkmt, Dytn, Ghr, Slc6a3, Stx16, Adck2, Tbc1d2, Mxd4, Cyp2ab1, Nedd1, Hcfc2, Hgsnat, Ryr1,
Raver2, Tctn3, Prom2, Sptssb, Spta1, Rnf10, Rab5a, Mab21l2, Apmap, Atxn7l1, Wnk4, Osbpl6, Gcm2, Rhbdf2, Kics2, Tamm41, Ptgs2, Eml3, Drg2, Rin3, Fads3, Tmem237, Znhit1, Asb1, Rgp1,
Pcdh9, Atp6v1b1, Gria1, Sbsn, Csn1s1, Zbtb20, Ralgapa2, Aadacl4, App, Gnas, Slc1a1, Ren1, Lrrk1, Nherf1, Pitpnm1, Calca, Tarbp1, Pygm, B2m, Hectd1, Col17a1, Neurod2, Herc1, Rnf180, Adipor1,
Ftl1, Epo, Slc47a1, Mmaa, Rpap3, Kctd5, Minar2, Ptger2, Keg1, Eps8l2, Mrps25, Tk1, Pdyn, Cybc1, Arl5c, Sepsecs, Duox2, Smarca2, Cpt2, Mtmr3, Pycr2, Hbs1l, Cyp2c23, Pitx3, Zfyve26,
Tbc1d4, Plcg2, Lypd6b, Cnnm4, Abca2, Zfp280d, Sdha, Mlx, Cldn16, Mtarc1, Ar, Apbb1ip, Aoc1, Tmem263, Alg9, Slc25a21, Fdxacb1, Dntt, Lrrc8c, Cers5, Bcl7c, Peak1, Il6st, S100b, Pnmt,
Parvb, Ensa, Mzb1, Unc80, Cul4a, Scoc, Pdpn, 1700123O20Rik, Rab40c, Atp6v0a1, Stx17, Papola, Mpdz, Scnn1b, Nsl1, Phex, Krt9, Slc26a3, Prelp, Myl4, Rrm2, Slco1b2, Fam217b, Trpm6, Slc34a2,
Fam222a, Ccdc57, Lrp1b, Pkp4, Fgf13, Gprin1, Mpig6b, Dnajc30, A1cf, Cldnd2, Cln3, Gopc, Pcsk4, Pik3cg, Bach1, Fcrl2, Abcb4, Kcne2, Rap1gap2, Evc, Asb15, Ccs, Pou3f4, Pmpca, Zmynd8,
Arrb2, Pou2af3, Lrrc41, Adad1, Cbs, Ttll6, Farsa, Tldc2, Tsc22d3, Pcsk2, Dnajb14, Hspb8, Slc6a6, Pla2g4f, Fryl, C2cd2, Foxd2, U2af2, Fcer1g, 1700008P02Rik, Resp18, Hpx, Snx5, Tspan7, Cdh4,
Dnah5, Gpr146, Slc9b2, Masp1, Rpl38, Xk, Umod, Itpr1, Slitrk4, Pus1, Clk1, Etv6, Fdxr, Slc31a2, Slc35f5, Tex2, Smc6, Tial1, Aurkaip1, Plekhg2, Atp8b1, Cyp24a1, Rapgef4, Dync1i2, Cacna2d3,
Tet1, Syt17, Myo6, Grin2d, Ipo7, Ankrd60, Mfsd2b, Gstcd, Cpap, Cybrd1, Slc30a2, Hsf2, Sorbs2, Lonrf3, Bcar3, Chek2, Hamp2, Fam120c, Daam2, Cox19, Fam168a, Trmt10a, Abca7, Pfn1, Ogfod1,
Dusp26, Cdca5, Bms1, Zfp644, Kcnh6, Zfp61, Avpi1, Prkag1, Lrch2, Xdh, Boc, Jak2, Sptb, Tgfb1, Cyrib, Slc11a2, Entpd1, Npc2, Kctd1, Slc24a5, Pklr, Snapin, Grhl3, Cpn1, Nfe2l2,
Cyp17a1, Rida, Kank1, Bmpr1b, Neurl2, Lepr, Bsnd, Gcgr, Tigit, Ppp2r2b, Mt4, Adam29, Slc38a2, Vdr, Faah, Bmp6, Ccnd2, Usp15, Epb41, Wnk1, Rxfp2, Rnf166, Lsm1, Znhit6, Fkbp9,
Fxyd4, Moxd1, Ltf, Slc30a10, Il10, Tcirg1, Cyp7a1, Cachd1, Smoc1, Eif2ak1, Akap7, Slc34a1, Cox7a2l, Cyp2r1, Comt, Brms1, Rwdd2a, Cd55, Ptprd, Pgpep1, Cfb, Cdc123, Gt(ROSA)26Sor, Gnb1l, Ywhab,
Six1, Ampd2, Plxnc1, 1500009L16Rik, Adam33, Zfand3, Ngfr, Nlrp2, Dtnbp1, Cebpb, Stx7, Mtf1, Fads6, Kctd9, Rnf144b, Slc20a2, Cyp19a1, Fam161a, Dnajc2, Zfp36l3, Slc12a1, Zfp593, Ninj2, Dusp4, 2700054A10Rik,
Ap3b2, Irx6, Atp6v1h, Gstm6, Trrap, Scel, Necap2, Slc4a11, Pierce2, Irx1, Sco2, Myl12b, Steap3, Nkx2-6, Atpsckmt, Dclk1, Slc7a5, Hexb, Ctsa, Cyp27b1, Zfyve28, Slc29a3, Neil2, Tm6sf2, Exoc3l2,
Mstn, Pdgfrl, Pgs1, Cracdl, Tmprss6, Coasy, Paqr6, Paqr5, Parp2, Nek9, Unc13c, Kcnk1, Tm9sf3, Rasa1, Abcg2, F10, Prlr, Ptms, Il24, Zfp831, Slc31a1, Pdcd6ip, Slc4a1, Fgb, Ankib1,
Atox1, Arpc1b, Clock, Chchd10, Trappc9, Aco1, Ttc39a, Txnip, Kcnj15, Tppp, Slc5a2, Sema3e, Zbtb43, Hfe, Cldn19, Cmpk2, Atp6v0a4, Kcnj1, Hmox2, Diaph2, Nacad, Cep295nl, Atp5mk, Foxp2, Prss2,
Cyb561d2, Tmem203, Gar1, Bzw2, Irf3, Ap2a2, Pold4, Trmt10b, Ndufa1, Stxbp4, Ap3s2, Clcn5, Pmepa1, Gata1, Cyb5d1, Btbd2, Fam185a, Pth1r, Cpeb4, Nr3c2, Hsd11b2, Calcoco1, Bace2, Pdzd8, Slc13a1,
Bcl2l11, Foxj3, Ndrg3, Pthlh, Rap2b, Tmem100, Cln8, Cenpo, Lmna, Elk4, Slc38a10, Exoc4, Wdr62, Serinc3, Lrrc78, Glmp, Jmjd8, Tnfrsf11b, Gulo, Rab20, Specc1l, Epb42, Lypla1, Hnrnpab, Apoo,
Bbs10, Baz1b, Satb2, Trim9, Chaf1b, Slco4c1, Pcsk5, Dnaja1, Rbmx, Slc48a1, Lonrf2, Bola2, Aftph, Slc25a4, Bloc1s4, Entr1, 6430548M08Rik, Ank1, Zfp961, Clec2d, Zbtb4, Rpia, Rab19, Tmed3, Dpy30,
Ehhadh, Dsg1c, Mt3, Zzef1, Hp, Dpp9, Enpp1, Cldn2, Ecpas, Cyp27a1, Slc39a2, Bmp3, Carf, Rhcg, Edem1, Gstz1, Agpat1, C1qc, Myo7b, Rnf43, Twist1, Ndufs1, Fam53b, Fth1, Ptdss1,
Slc4a4, Svep1, Cblif, Ndfip1, Nos3, Gprc6a, Cckbr, Gys2, Erc1, Cdh18, Zscan10, Prkdc, Rint1, Cand2, Rras, Ralgapb, Dnajc14, Ms4a4d, Ociad1, Epha5, Fam186b, Adgrl3, Jup, Arhgap22, Trpv5,
Sik3, Zmym4, Cmpk1, Ncapd3, Mtnr1a, Susd6, Dnah1, Oaz2, Men1, Art1, Fxn, Dhx30, Trak1, Smim8, Slc7a2, Srek1, Chd7, H1f10, Atf2, Fbxw18, Itgb3, Tomt, Alg11, Col16a1, Slc39a5,
Rgl3, Iqce, Mme, Cldn17, Tnip1, Pgap4, Slc41a3, Ldlr, Ccdc18, Selenbp1, Ttll3, Setd6, Cyb561, Arhgef6, Slc46a3, Syce1l, Cyp11a1, Dynlrb2, Kcnk12, Bbs4, Acbd5, Wdr27, Stk39, Asxl1, Zbtb44,
Prrg2, Dct, Vsig8, Scg5, Stard9, Wdr36, Jak1, Adgrb3, Pik3c2a, Ydjc, Pla2g4e, Leprotl1, Cnnm2, Ulk3, Lcn2, Cttnbp2, Klhl18, Fto, Arhgef10, Tpp1, Sptlc3, Gpr63, Ftsj1, Ppp1r26, Ccdc32,
Fbxo11, Csnk1g2, Pdgfd, Ifnl3, Tnr, Txndc2, Slc25a47, Emd, Abcc5, Hyal2, Igsf9, Atrip, Slc8a3, Spred1, Sst, Ints12, Jakmip2, Dph6, Mapkbp1, Ptpdc1, Cav1, Lrrc28, Mc2r, Cpe, Cdk14,
Tcf21, Pot1a, Slc35e1, Slc30a4, Rhbg, Htr7, Bscl2, Sun3, Dcx, Nmnat3, Rrad, Trim56, Mgat2, Pkd2l2, Insyn2b, Tbc1d30, Tenm4, Tmprss15, Sptssa, Tead3, Ndfip2, Zfp106, Enpp4, Tmem254, Rdh16,
Fbxo10, Ndrg1, Krt32, Mtss2, Cxcr2, Tmco6, Cfap36, Abcb10, Clpp, Sgms1, Slc2a12, Ap4m1, Pbld1, Nfat5, Cbx6, Cul9, Prkab1, Dcaf8, Fam234b, Spic, Smoc2, Fgf23, Selenop, Abca17, Ppox,
Snx10, Duoxa2, Fsd2, Baiap2, Nrsn2, Nub1, Slc46a1, Cdh23, Fam43a, Nsrp1, Rnf168, Pm20d1, Slc30a8, Ilk, Vegfb, Slc13a4, Ddx39a, Vkorc1l1, Rhd, Sptbn2, Baz2a, Naaa, Shank3, Csf1, Mrap2,
Ap3d1, Abhd16a, Add2, Timm17b, Gast, Tcea2, Polr2h, Sox18, Gnao1, Kmt2d, Usp31, Wwp1, Hddc2, Actl6a, Itgb6, C9, Wdr73, Rsad2, Dlx3, Gpr4, Aldh16a1, Gatm, Hjv, Eepd1, Reps2,
P3h2, Tnfrsf1a, Ofcc1, Slc12a3, Fbxo7, Ethe1, Mocs2, Mtif3, Plekhh1, Pth, Pls3, Hnf1a, Eif2ak2, Frey1, Irf8, Mmut, Scnn1g, Idua, Itsn1, Uros, 3425401B19Rik, Selenok, Zfp69, Srpx2, 4931429L15Rik,
Ube2i, Tfrc, S100a16, Zc3h12a, Mpzl3, 1600014C10Rik, Lrp2, Gfap, Pigh, Surf4, Nfatc4, Casp4, Car2, Atp7b, Slc25a28, Syn3, Camsap3, Bbs7, Prpf6, Asb5, Btbd9, Skic3, Npr3, Sval1, Plet1,
Nptn, Klhl3, Elmod1, Nup62cl, Htr1f, Cd84, Itga8, Krt7, Macir, Col4a5, Ncs1, Scube3, Rogdi, Kdm4c, Ctso, Sesn3, Tmem151b, Sema3f, Colec10, Tex261, Ush1c, Ncf2, Ldlrad1, Hycc1, Heph,
Txlna, Dnaaf2, Dip2a, Sox8, Il13ra2, Zfp341, Traf6, Anxa6, Tmem218, Zwilch, Skor1, Akr1b1, Rhot2, Eftud2, Hk1, Snapc1, Trf, Rreb1, Slc38a11, Garin1b, Vangl2, Wdr38, Rps6kl1, Agl, Themis2,
Jam2, Gjd4, Arhgap18, Atp7a, Ajap1, Dlg4, Gpd1, Nmrk2, Hsd17b1, Cyp11b2, Lamp1, Krt77, Padi1, Septin3, Sec31b, Trp53, Gmds, Ceacam16, Il2ra, Kcne1, Secisbp2, Gper1, Grk6, Slc30a7, Fnip1,
Scgb1a1, Bhlhe40, Ltbp1, Chn1, Tex101, Gad2, Clcnkb, Cnbp, Wbp1l, Lrba, Vsig4, Odf1, Rln3, Vwa8, Agap1, Pde10a, Gmnc, Kl, Micos13, Stim1, Slc38a4, Slc2a9, Alas2, Cyb5d2, Tent5a,
Fam184b, Dnajb12, Pcmt1, Prep, Plvap, Gpr22, Exph5, Slc39a8, Tnfsf11, Sun5, Acy3, Hip1, Chd3, Wdr45, Cisd3, Exoc6, Naa35, Espnl, Guca2b, Tmem225, Eif4e3, Plcz1, Abcb11, Marco, Wee2,
Cdc73, Ipo11, Ttc7, Lrrfip1, Nfatc2ip, Picalm, Fbxw15, Lefty1, Sfrp1, Calcr, Celf4, Abcg8, Ubp1, Bag2, Tmem174, Klf1, Slc28a1, Cul3, Dnase1l2, Ap4e1, Slc34a3, Nae1, Tfap2b, Trpm7, Dele1,
Mybbp1a, Chct1, Wwox, Camsap1, Pld4, Iigp1c, Sms, Tlk1, Cdkl2, Cp, Il4i1, Tmem72, Mir27a, Optn, Pof1b, Tubal3, Sidt2, Myof, Hamp, Adamts16, Gpcpd1, Actr8, Anxa1, Galnt3, Grid1,
Ercc3, Cast, Gpx3, Dock2, Rrm2b, Samd9l, Gna11, Dbn1, 4921509C19Rik, Arid3c, Pou3f3, Ascc3, Peds1, Gimap6, Rnf25, Atp12a, Grin3b, Faf1, Tspan17, Capn10, Ap3b1, Ncald, AU021092, Bach2, Lcmt1,
Hnf4a, Lmnb1, Deup1, Kel, Slc26a1, Itch, Timm22, Dpf3, Cyp11b1

Gene set: MP_ABNORMAL_MINERAL_HOMEOSTASIS
anomaly in the processes involved in the maintenance of an internal equilibrium of inorganic substances that have importance in body functions
Exact source: MP:0005636
